Transcription factor: Pou1f1 (POU class 1 homeobox 1)
Species: Rattus norvegicus
Database: TransmiR v3, ChIP-seq

Level 1: binding at a predicted promoter (1):
rno-mir-3546
